Disease: hereditary spastic paraplegia 18A
Species: Homo sapiens
Database: Alliance of Genome Resources disease annotations
Description: A hereditary spastic paraplegia 18 that has material basis in heterozygous mutation in the ERLIN2 gene on chromosome 8p11.
Identifier: DOID:0070640
Synonyms: autosomal dominant spastic paraplegia 18; autosomal dominant spastic paraplegia 18A; spastic paraplegia 18A; SPG18A
Parent terms: is a autosomal dominant disease; is a hereditary spastic paraplegia 18
Evidence codes: IAGP association of genotype and phenotype

Associated genes (1):
- ERLIN2 (ER lipid raft associated 2): implicated, IAGP
